Disease: Coffin-Siris syndrome
Species: Homo sapiens
Database: GenCC gene-disease validity submissions
Identifier: MONDO:0015452

Genes (12):
- DPF2 (double PHD fingers 2): definitive (autosomal dominant, ClinGen) PMID:29429572 PMID:31207137; supportive (autosomal dominant, Orphanet) PMID:29429572
- ARID1B (AT-rich interaction domain 1B): definitive (autosomal dominant, ClinGen) PMID:23906836 PMID:26340334; definitive (autosomal dominant, Illumina) PMID:22426308 PMID:22426309; supportive (autosomal dominant, Orphanet) PMID:23556151
- ARID1A (AT-rich interaction domain 1A): definitive (autosomal dominant, ClinGen) PMID:22426308 PMID:23906836; supportive (autosomal dominant, Orphanet) PMID:23556151
- SMARCD1 (SWI/SNF related BAF chromatin remodeling complex subunit D1): supportive (autosomal dominant, Orphanet) PMID:30879640
- SMARCC2 (SWI/SNF related BAF chromatin remodeling complex subunit C2): definitive (autosomal dominant, ClinGen) PMID:23643363 PMID:25590979; supportive (autosomal dominant, Orphanet) PMID:30580808
- SOX11 (SRY-box transcription factor 11): supportive (autosomal dominant, Orphanet) PMID:24886874
- BICRA (BRD4 interacting chromatin remodeling complex associated protein): definitive (autosomal dominant, ClinGen) PMID:29374058 PMID:33232675
- ARID2 (AT-rich interaction domain 2): definitive (autosomal dominant, ClinGen) PMID:26238514 PMID:28124119; strong (autosomal dominant, Illumina) PMID:26238514 PMID:28124119; supportive (autosomal dominant, Orphanet) PMID:28124119
- SOX4 (SRY-box transcription factor 4): supportive (autosomal dominant, Orphanet) PMID:30661722
- SMARCB1 (SWI/SNF related BAF chromatin remodeling complex subunit B1): definitive (autosomal dominant, ClinGen) PMID:22426308 PMID:23815551; supportive (autosomal dominant, Orphanet) PMID:23556151
- SMARCA4 (SWI/SNF related BAF chromatin remodeling complex subunit ATPase 4): definitive (autosomal dominant, ClinGen) PMID:17878164 PMID:22426308; definitive (autosomal dominant, Illumina) PMID:16287714 PMID:19171905; supportive (autosomal dominant, Orphanet) PMID:23556151
- SMARCE1 (SWI/SNF related BAF chromatin remodeling complex subunit E1): definitive (autosomal dominant, ClinGen) PMID:19245665 PMID:22426308; supportive (autosomal dominant, Orphanet) PMID:23556151 PMID:23906836
